positive regulation of long-term neuronal synaptic plasticity (GO:0048170)
Homo sapiens, miEAA, GO Annotations indirect mature

microRNAs (97):
hsa-let-7b-5p, hsa-miR-1-3p, hsa-miR-1183, hsa-miR-125a-3p, hsa-miR-125b-5p, hsa-miR-1277-5p, hsa-miR-128-1-5p, hsa-miR-128-2-5p, hsa-miR-129-1-3p, hsa-miR-129-2-3p, hsa-miR-140-3p, hsa-miR-190a-3p, hsa-miR-1914-3p, hsa-miR-19a-3p, hsa-miR-19b-3p, hsa-miR-205-3p, hsa-miR-214-3p, hsa-miR-218-5p, hsa-miR-223-5p, hsa-miR-224-5p, hsa-miR-26b-5p, hsa-miR-297, hsa-miR-299-3p, hsa-miR-3064-5p, hsa-miR-3074-3p,
hsa-miR-30a-3p, hsa-miR-30d-3p, hsa-miR-30e-3p, hsa-miR-3184-5p, hsa-miR-3194-5p, hsa-miR-32-5p, hsa-miR-328-5p, hsa-miR-331-3p, hsa-miR-34a-5p, hsa-miR-34c-5p, hsa-miR-3617-3p, hsa-miR-3619-5p, hsa-miR-3646, hsa-miR-3652, hsa-miR-3659, hsa-miR-3662, hsa-miR-3688-5p, hsa-miR-3943, hsa-miR-423-5p, hsa-miR-4282, hsa-miR-4291, hsa-miR-4328, hsa-miR-4430, hsa-miR-4491, hsa-miR-449a,
hsa-miR-449b-5p, hsa-miR-4505, hsa-miR-455-3p, hsa-miR-4657, hsa-miR-4658, hsa-miR-4676-5p, hsa-miR-4690-3p, hsa-miR-4713-5p, hsa-miR-4731-5p, hsa-miR-4743-5p, hsa-miR-4786-5p, hsa-miR-494-3p, hsa-miR-5011-5p, hsa-miR-5088-3p, hsa-miR-513a-5p, hsa-miR-5194, hsa-miR-548au-3p, hsa-miR-548c-3p, hsa-miR-552-3p, hsa-miR-567, hsa-miR-5685, hsa-miR-5693, hsa-miR-574-5p, hsa-miR-575, hsa-miR-5787,
hsa-miR-6083, hsa-miR-629-3p, hsa-miR-637, hsa-miR-646, hsa-miR-6504-5p, hsa-miR-6734-5p, hsa-miR-6738-5p, hsa-miR-6781-5p, hsa-miR-6790-5p, hsa-miR-6795-5p, hsa-miR-6842-3p, hsa-miR-6858-3p, hsa-miR-6885-5p, hsa-miR-6887-5p, hsa-miR-7109-5p, hsa-miR-761, hsa-miR-769-5p, hsa-miR-891a-3p, hsa-miR-922, hsa-miR-92a-3p, hsa-miR-92b-3p, hsa-miR-938
